Disease: complement component 7 deficiency
Species: Rattus norvegicus
Database: Alliance of Genome Resources disease annotations
Description: A complement deficiency that is characterized by recurrent bacterial infections, has material basis in mutation in the C7 gene.
Identifier: DOID:0060300
Synonyms: C7D; C7 deficiency; C7-RELATED CONDITION; C7-RELATED DISORDERS
Parent terms: is a complement deficiency
Evidence codes: IEA electronic annotation

Associated genes (1):
- C7 (complement C7): implicated via orthology, IEA based on C7 (Hsa)
